# gamma-aminobutyric acid:proton symporter activity (GO:0015495)

Organism: Homo sapiens
Source: miEAA, GO Annotations indirect mature

microRNAs (1):
hsa-miR-148b-3p
